central nervous system germinoma
Homo sapiens, Rat Genome Database disease ontology annotations

Identifier: DOID:4438
Synonyms: germinoma of CNS
Parent terms: is a germinoma; is a central nervous system germ cell tumor
Evidence codes: IAGP association of genotype and phenotype

Genes annotated directly (1):
- KIT (KIT proto-oncogene, receptor tyrosine kinase): IAGP from ClinVar PMID:16741525
